Organism: Saccharomyces cerevisiae S288C
Source: Alliance of Genome Resources disease annotations
Evidence codes: IEA electronic annotation; IMP mutant phenotype; ISS sequence or structural similarity

Associated genes (1):
- TUB4 (gamma-tubulin): implicated, IMP PMID:23603762; ISS based on TUBG1 (Hsa) PMID:23603762 | implicated via orthology, IEA based on TUBG1 (Hsa), Tubg1 (Mmu)

Disease: complex cortical dysplasia with other brain malformations 4
A complex cortical dysplasia with other brain malformations that has material basis in autosomal dominant inheritance of heterozygous mutation in the tubulin gamma 1 gene on chromosome 17q21.
Identifier: DOID:0090138
Synonyms: CDCBM4
Parent terms: is a autosomal dominant disease; is a complex cortical dysplasia with other brain malformations
